Organism: Xenopus tropicalis
Source: Gene Ontology annotations
Aspect: biological process
Evidence codes: IBA biological aspect of ancestor; ISS sequence or structural similarity

Genes annotated directly (1):
- entr1 (endosome associated trafficking regulator 1): acts upstream of or within, ISS | involved in, IBA

Further genes annotated to more specific terms (1):
pgm1

GO term: positive regulation of protein localization to cilium
Any process that activates or increases the frequency, rate or extent of protein localization to cilium.
Identifier: GO:1903566
Synonyms: up regulation of protein localization to cilium; up-regulation of protein localization to cilium; upregulation of protein localization to cilium
Parent terms: is a regulation of protein localization to cilium; is a positive regulation of protein localization
Regulates: positively regulates protein localization to cilium
Child terms with annotated genes: positive regulation of protein localization to ciliary membrane (1)
